Gene set: Abnormal Pupil Morphology MP:0001317
Species: Mus musculus
Database: Enrichr library MGI Mammalian Phenotype Level 4 2024
Set type: genes associated with a phenotype
Resource: http://www.informatics.jax.org/

Genes (9):
- Pitx2 (paired-like homeodomain transcription factor 2)
- Chd7 (chromodomain helicase DNA binding protein 7)
- Col18a1 (collagen, type XVIII, alpha 1)
- Egln3 (egl-9 family hypoxia-inducible factor 3)
- Pax6 (paired box 6)
- Rpe65 (retinal pigment epithelium 65)
- Gja8 (gap junction protein, alpha 8)
- Spns2 (SPNS lysolipid transporter 2, sphingosine-1-phosphate)
- Rab18 (RAB18, member RAS oncogene family)
